Organism: Saccharomyces cerevisiae S288C
Source: Saccharomyces Genome Database phenotype annotations

Genes whose perturbation gives this phenotype (58):
- YML009C-A: null, homozygous diploid, competitive growth, decreased resistance to genotoxic agent DCA at all inhibitory concentrations tested: IC10 (57.694 mM PMID:34843885
- SSO2 (syntaxin): null, homozygous diploid, competitive growth, decreased resistance to genotoxic agent DCA at all inhibitory concentrations tested: IC10 (57.694 mM PMID:34843885
- ERD1 (Erd1p): null, homozygous diploid, competitive growth, decreased resistance to genotoxic agent DCA at all inhibitory concentrations tested: IC10 (57.694 mM PMID:34843885
- SLM4 (Slm4p): null, homozygous diploid, competitive growth, decreased resistance to genotoxic agent DCA at all inhibitory concentrations tested: IC10 (57.694 mM PMID:34843885
- TRP4 (anthranilate phosphoribosyltransferase): null, homozygous diploid, competitive growth, decreased resistance to genotoxic agent DCA at all inhibitory concentrations tested: IC10 (57.694 mM PMID:34843885
- NIP100 (Nip100p): null, homozygous diploid, competitive growth, decreased resistance to genotoxic agent DCA at all inhibitory concentrations tested: IC10 (57.694 mM PMID:34843885
- RAD18 (E3 ubiquitin-protein ligase RAD18): null, homozygous diploid, competitive growth, decreased resistance to genotoxic agent DCA at all inhibitory concentrations tested: IC10 (57.694 mM PMID:34843885
- VPS17 (retromer subunit VPS17): null, homozygous diploid, competitive growth, decreased resistance to genotoxic agent DCA at all inhibitory concentrations tested: IC10 (57.694 mM PMID:34843885
- VPS63 (Vps63p): null, homozygous diploid, competitive growth, decreased resistance to genotoxic agent DCA at all inhibitory concentrations tested: IC10 (57.694 mM PMID:34843885
- KRE1 (Kre1p): null, homozygous diploid, competitive growth, decreased resistance to genotoxic agent DCA at all inhibitory concentrations tested: IC10 (57.694 mM PMID:34843885
- ERG5 (C-22 sterol desaturase): null, homozygous diploid, competitive growth, decreased resistance to genotoxic agent DCA at all inhibitory concentrations tested: IC10 (57.694 mM PMID:34843885
- VPS25 (ESCRT-II subunit protein VPS25): null, homozygous diploid, decreased resistance to genotoxic agent DCA at low inhibitory concentrations with an IC50 of 63.82 m PMID:34843885; null, homozygous diploid, competitive growth, decreased resistance to genotoxic agent DCA at all inhibitory concentrations tested: IC10 (57.694 mM PMID:34843885
- THR4 (threonine synthase THR4): null, homozygous diploid, competitive growth, decreased resistance to genotoxic agent DCA at all inhibitory concentrations tested: IC10 (57.694 mM PMID:34843885
- BRP1 (Brp1p): null, homozygous diploid, competitive growth, decreased resistance to genotoxic agent DCA at all inhibitory concentrations tested: IC10 (57.694 mM PMID:34843885
- FIS1 (Fis1p): null, homozygous diploid, competitive growth, decreased resistance to genotoxic agent DCA at all inhibitory concentrations tested: IC10 (57.694 mM PMID:34843885
- GTR2 (Gtr2p): null, homozygous diploid, competitive growth, decreased resistance to genotoxic agent DCA at all inhibitory concentrations tested: IC10 (57.694 mM PMID:34843885
- BSD2 (Bsd2p): null, homozygous diploid, competitive growth, decreased resistance to genotoxic agent DCA at all inhibitory concentrations tested: IC10 (57.694 mM PMID:34843885
- SAC3 (Sac3p): null, homozygous diploid, competitive growth, decreased resistance to genotoxic agent DCA at all inhibitory concentrations tested: IC10 (57.694 mM PMID:34843885
- LEM3 (Lem3p): null, homozygous diploid, competitive growth, decreased resistance to genotoxic agent DCA at all inhibitory concentrations tested: IC10 (57.694 mM PMID:34843885
- TRK1 (Trk1p): null, homozygous diploid, decreased resistance to genotoxic agent DCA at low inhibitory concentrations with an IC50 of 64.08 m PMID:34843885; null, homozygous diploid, competitive growth, decreased resistance to genotoxic agent DCA at all inhibitory concentrations tested: IC10 (57.694 mM PMID:34843885
- NAT1 (peptide alpha-N-acetyltransferase complex A subunit NAT1): null, homozygous diploid, competitive growth, decreased resistance to genotoxic agent DCA at all inhibitory concentrations tested: IC10 (57.694 mM PMID:34843885
- YDL041W: null, homozygous diploid, competitive growth, decreased resistance to genotoxic agent DCA at all inhibitory concentrations tested: IC10 (57.694 mM PMID:34843885
- TRS65 (Trs65p): null, homozygous diploid, competitive growth, decreased resistance to genotoxic agent DCA at all inhibitory concentrations tested: IC10 (57.694 mM PMID:34843885
- ALG6 (dolichyl-P-Glc:Man(9)GlcNAc(2)-PP-dolichol alpha-1,3-glucosyltransferase): null, homozygous diploid, competitive growth, decreased resistance to genotoxic agent DCA at all inhibitory concentrations tested: IC10 (57.694 mM PMID:34843885
- SNT1 (Snt1p): null, homozygous diploid, competitive growth, decreased resistance to genotoxic agent DCA at all inhibitory concentrations tested: IC10 (57.694 mM PMID:34843885
- CSG2 (mannosylinositol phosphorylceramide synthase regulatory subunit): null, homozygous diploid, decreased resistance to genotoxic agent DCA at low inhibitory concentrations with an IC50 of 59.98 m PMID:34843885; null, homozygous diploid, competitive growth, decreased resistance to genotoxic agent DCA at all inhibitory concentrations tested: IC10 (57.694 mM PMID:34843885
- MEH1 (Meh1p): null, homozygous diploid, competitive growth, decreased resistance to genotoxic agent DCA at all inhibitory concentrations tested: IC10 (57.694 mM PMID:34843885
- TRP5 (tryptophan synthase TRP5): null, homozygous diploid, competitive growth, decreased resistance to genotoxic agent DCA at all inhibitory concentrations tested: IC10 (57.694 mM PMID:34843885
- RVS167 (amphiphysin): null, homozygous diploid, competitive growth, decreased resistance to genotoxic agent DCA at all inhibitory concentrations tested: IC10 (57.694 mM PMID:34843885
- MIG3 (Mig3p): null, homozygous diploid, competitive growth, decreased resistance to genotoxic agent DCA at all inhibitory concentrations tested: IC10 (57.694 mM PMID:34843885
- YPL205C: null, homozygous diploid, competitive growth, decreased resistance to genotoxic agent DCA at all inhibitory concentrations tested: IC10 (57.694 mM PMID:34843885
- SRN2 (ESCRT-I subunit protein SRN2): null, homozygous diploid, competitive growth, decreased resistance to genotoxic agent DCA at all inhibitory concentrations tested: IC10 (57.694 mM PMID:34843885
- VPS27 (ESCRT-0 subunit protein VPS27): null, homozygous diploid, competitive growth, decreased resistance to genotoxic agent DCA at all inhibitory concentrations tested: IC10 (57.694 mM PMID:34843885
- THP1 (Thp1p): null, homozygous diploid, competitive growth, decreased resistance to genotoxic agent DCA at all inhibitory concentrations tested: IC10 (57.694 mM PMID:34843885
- TRP2 (anthranilate synthase TRP2): null, homozygous diploid, decreased resistance to genotoxic agent DCA at low inhibitory concentrations with an IC50 of 62.77 m PMID:34843885; null, homozygous diploid, competitive growth, decreased resistance to genotoxic agent DCA at all inhibitory concentrations tested: IC10 (57.694 mM PMID:34843885
- YIL060W (uncharacterized protein): null, homozygous diploid, competitive growth, decreased resistance to genotoxic agent DCA at all inhibitory concentrations tested: IC10 (57.694 mM PMID:34843885
- PTC1 (type 2C protein phosphatase PTC1): null, homozygous diploid, decreased resistance to genotoxic agent DCA at low inhibitory concentrations with an IC50 of 63.10 m PMID:34843885; null, homozygous diploid, competitive growth, decreased resistance to genotoxic agent DCA at all inhibitory concentrations tested: IC10 (57.694 mM PMID:34843885
- YGR064W: null, homozygous diploid, competitive growth, decreased resistance to genotoxic agent DCA at all inhibitory concentrations tested: IC10 (57.694 mM PMID:34843885
- RVS161 (amphiphysin-like protein RVS161): null, homozygous diploid, competitive growth, decreased resistance to genotoxic agent DCA at all inhibitory concentrations tested: IC10 (57.694 mM PMID:34843885
- ALG5 (dolichyl-phosphate beta-glucosyltransferase): null, homozygous diploid, competitive growth, decreased resistance to genotoxic agent DCA at all inhibitory concentrations tested: IC10 (57.694 mM PMID:34843885
- BRO1 (Bro1p): null, homozygous diploid, competitive growth, decreased resistance to genotoxic agent DCA at all inhibitory concentrations tested: IC10 (57.694 mM PMID:34843885
- TRP3 (bifunctional anthranilate synthase/indole-3-glycerol-phosphate synthase): null, homozygous diploid, decreased resistance to genotoxic agent DCA at low inhibitory concentrations with an IC50 of 63.18 m PMID:34843885; null, homozygous diploid, competitive growth, decreased resistance to genotoxic agent DCA at all inhibitory concentrations tested: IC10 (57.694 mM PMID:34843885
- PMP3 (Pmp3p): null, homozygous diploid, decreased resistance to genotoxic agent DCA at low inhibitory concentrations with an IC50 of 63.17 m PMID:34843885; null, homozygous diploid, competitive growth, decreased resistance to genotoxic agent DCA at all inhibitory concentrations tested: IC10 (57.694 mM PMID:34843885
- TCO89 (Tco89p): null, homozygous diploid, competitive growth, decreased resistance to genotoxic agent DCA at all inhibitory concentrations tested: IC10 (57.694 mM PMID:34843885
- VPS3 (CORVET complex subunit VPS3): null, homozygous diploid, decreased resistance to genotoxic agent DCA at low inhibitory concentrations with an IC50 of 63.48 m PMID:34843885; null, homozygous diploid, competitive growth, decreased resistance to genotoxic agent DCA at all inhibitory concentrations tested: IC10 (57.694 mM PMID:34843885
- ARP1 (actin-related protein 1): null, homozygous diploid, competitive growth, decreased resistance to genotoxic agent DCA at all inhibitory concentrations tested: IC10 (57.694 mM PMID:34843885
- ARO2 (bifunctional chorismate synthase/riboflavin reductase): null, homozygous diploid, decreased resistance to genotoxic agent DCA at low inhibitory concentrations with an IC50 of 61.48 m PMID:34843885; null, homozygous diploid, competitive growth, decreased resistance to genotoxic agent DCA at all inhibitory concentrations tested: IC10 (57.694 mM PMID:34843885
- DID4 (ESCRT-III subunit protein DID4): null, homozygous diploid, competitive growth, decreased resistance to genotoxic agent DCA at all inhibitory concentrations tested: IC10 (57.694 mM PMID:34843885
- TUS1 (Rho family guanine nucleotide exchange factor TUS1): null, homozygous diploid, competitive growth, decreased resistance to genotoxic agent DCA at all inhibitory concentrations tested: IC10 (57.694 mM PMID:34843885
- VAM10 (Vam10p): null, homozygous diploid, competitive growth, decreased resistance to genotoxic agent DCA at all inhibitory concentrations tested: IC10 (57.694 mM PMID:34843885
- ARO4 (3-deoxy-7-phosphoheptulonate synthase ARO4): null, homozygous diploid, competitive growth, decreased resistance to genotoxic agent DCA at all inhibitory concentrations tested: IC10 (57.694 mM PMID:34843885
- YBL083C: null, homozygous diploid, competitive growth, decreased resistance to genotoxic agent DCA at all inhibitory concentrations tested: IC10 (57.694 mM PMID:34843885
- VPS5 (sorting nexin 1): null, homozygous diploid, competitive growth, decreased resistance to genotoxic agent DCA at all inhibitory concentrations tested: IC10 (57.694 mM PMID:34843885
- TRP1 (phosphoribosylanthranilate isomerase TRP1): null, homozygous diploid, decreased resistance to genotoxic agent DCA at low inhibitory concentrations with an IC50 of 62.35 m PMID:34843885; null, homozygous diploid, competitive growth, decreased resistance to genotoxic agent DCA at all inhibitory concentrations tested: IC10 (57.694 mM PMID:34843885
- ARO7 (chorismate mutase ARO7): null, homozygous diploid, competitive growth, decreased resistance to genotoxic agent DCA at all inhibitory concentrations tested: IC10 (57.694 mM PMID:34843885
- DCW1 (putative mannan endo-1,6-alpha-mannosidase): null, homozygous diploid, competitive growth, decreased resistance to genotoxic agent DCA at all inhibitory concentrations tested: IC10 (57.694 mM PMID:34843885
- SFB3 (Sfb3p): null, homozygous diploid, competitive growth, decreased resistance to genotoxic agent DCA at all inhibitory concentrations tested: IC10 (57.694 mM PMID:34843885
- YDR455C: null, homozygous diploid, competitive growth, decreased resistance to genotoxic agent DCA at all inhibitory concentrations tested: IC10 (57.694 mM PMID:34843885

Phenotype: resistance to chemicals: decreased (dichloroacetic acid)
Parent terms: is a resistance to chemicals: decreased
